# nuclear pore nuclear basket

Organism: Mus musculus
Source: Gene Ontology annotations
Aspect: cellular component
Evidence codes: IBA biological aspect of ancestor; IEA electronic annotation; ISO sequence orthology; ISS sequence or structural similarity

A filamentous, cage-like assembly on the nuclear face of the nuclear pore complex (NPC). In S. cerevisiae, Mlp1p and Mlp2p are two major components of the NPC nuclear basket. In vertebrates, Tpr is a major component.

Genes annotated directly (8):
- Mad2l1 (MAD2 mitotic arrest deficient-like 1): part of, IEA; ISO
- Nup35 (nucleoporin 35): part of, IBA
- Tpr (translocated promoter region, nuclear basket protein): part of, ISS; ISO
- Eny2 (ENY2 transcription and export complex 2 subunit): part of, ISS; ISO
- Nup98 (nucleoporin 98): part of, ISO
- Nup153 (nucleoporin 153): part of, ISO; IEA
- Mad1l1 (MAD1 mitotic arrest deficient 1-like 1): part of, ISS (exists during interphase); IEA; ISO
- Zc3hc1 (zinc finger, C3HC type 1): part of, IEA; ISO

Genes annotated directly: part of, ISS; IEA; ISO (5):
Ranbp2, Mcm3ap, Pcid2, Cetn3, Cetn2

Identifier: GO:0044615
Parent terms: is a nuclear protein-containing complex; part of nuclear pore
